# hsa-miR-15a-5p (part 3 of 4)

Organism: Homo sapiens
Source: DIANA-TarBase v9

Targets supported by HITS-CLIP, Luciferase Reporter Assay, PAR-CLIP, continued:
- PHLPP2 (PH domain and leucine rich repeat protein phosphatase 2)
- PURA (purine rich element binding protein A)
- TSPYL2 (TSPY like 2)

Targets supported by HITS-CLIP, Luciferase Reporter Assay, PAR-CLIP, RNA-Seq, Western Blot, qCLASH, qPCR (1):
- CHUK (component of inhibitor of nuclear factor kappa B kinase complex)

Targets supported by HITS-CLIP, Luciferase Reporter Assay, PAR-CLIP, Western Blot (1):
TP53

Targets supported by HITS-CLIP, Luciferase Reporter Assay, PAR-CLIP, Western Blot, qCLASH (1):
BCL2

Targets supported by HITS-CLIP, Luciferase Reporter Assay, PAR-CLIP, qCLASH (2):
- CRKL (CRK like proto-oncogene, adaptor protein)
- HMGA2 (high mobility group AT-hook 2)

Targets supported by HITS-CLIP, Luciferase Reporter Assay, Western Blot, qPCR (1):
TAB3

Targets supported by HITS-CLIP, Other, qPCR (1):
DLK1

Targets supported by HITS-CLIP, PAR-CLIP (4198):
AADAT, AAK1, AAMP, AAR2, AARS1, AARS2, AASDHPPT, AATF, ABCA2, ABCA3, ABCB10, ABCC1, ABCC10, ABCC3, ABCC5, ABCE1, ABCF1, ABHD14A-ACY1, ABHD14B, ABHD17B, ABHD2, ABHD4, ABHD5, ABHD8, ABL1,
ABLIM1, ABR, ABRAXAS1, ABTB2, ABTB3, ACACA, ACACB, ACADSB, ACADVL, ACAP3, ACBD3, ACBD5, ACE, ACIN1, ACOT11, ACOT8, ACOX1, ACP1, ACSL1, ACSL3, ACSL4, ACSL5, ACSS2, ACTB, ACTG1,
ACTN1, ACTN3, ACTN4, ACTR1A, ACTR2, ACTR6, ACVR1, ACVR2A, ADAM10, ADAM19, ADAM23, ADAMTS16, ADAMTS5, ADAMTS6, ADAP1, ADAR, ADCK2, ADCY1, ADCY3, ADCY5, ADD1, ADD3, ADGRA2, ADGRA3, ADGRB2,
ADGRE5, ADGRF5, ADGRG1, ADGRL1, ADGRL2, ADI1, ADIPOR1, ADIPOR2, ADISSP, ADK, ADNP2, ADORA2B, ADPRHL1, ADRB1, ADRB2, AEN, AFF4, AFTPH, AGAP1, AGAP3, AGGF1, AGO1, AGO4, AGPAT1, AGPAT2,
AGPAT3, AGPAT5, AGRN, AGTRAP, AHCTF1, AHCY, AHCYL1, AHDC1, AHNAK, AHNAK2, AIFM1, AIMP1, AIMP2, AIP, AIRIM, AJM1, AJUBA, AK3, AKAP1, AKAP10, AKAP11, AKAP12, AKAP13, AKAP9, AKIRIN1,
AKIRIN2, AKR1A1, AKT1, AKT1S1, ALAS1, ALB, ALCAM, ALDH18A1, ALDH1A3, ALDH2, ALDH3A2, ALDH3B1, ALDH6A1, ALDOC, ALG12, ALG13, ALG2, ALG8, ALKBH5, ALS2, ALS2CL, AMACR, AMBRA1, AMD1, AMH,
AMIGO1, AMMECR1L, AMOTL1, AMOTL2, AMPD2, ANAPC11, ANAPC2, ANGEL2, ANK3, ANKDD1A, ANKFY1, ANKH, ANKHD1-EIF4EBP3, ANKLE2, ANKRA2, ANKRD11, ANKRD12, ANKRD13D, ANKRD27, ANKRD28, ANKRD33B, ANKRD40, ANKRD49, ANKRD50, ANKRD9,
ANKS6, ANO10, ANP32E, ANTXR1, ANTXR2, ANXA2, ANXA6, ANXA7, AOC3, AP1G1, AP1G2, AP1M1, AP1S1, AP2A1, AP2A2, AP2B1, AP2M1, AP3B1, AP3D1, AP3M1, AP3S2, AP4E1, AP5B1, AP5S1, APAF1,
APBA2, APC, APEH, APH1B, API5, APLN, APLP2, APMAP, APOBEC3C, APP, APPL2, APTX, AQR, AR, ARAF, ARAP1, ARAP3, ARCN1, ARF1, ARF3, ARF4, ARF6, ARFGAP2, ARFGAP3, ARFGEF2,
ARFGEF3, ARFIP2, ARFRP1, ARHGAP10, ARHGAP12, ARHGAP17, ARHGAP21, ARHGAP23, ARHGAP29, ARHGAP30, ARHGAP31, ARHGAP35, ARHGAP39, ARHGDIB, ARHGEF10, ARHGEF11, ARHGEF17, ARHGEF18, ARHGEF19, ARHGEF37, ARHGEF4, ARHGEF6, ARHGEF7, ARID1A, ARID1B,
ARID2, ARID4A, ARID5A, ARIH2, ARK2N, ARL1, ARL2BP, ARL4C, ARL4D, ARL6IP1, ARL6IP6, ARMC1, ARMC10, ARMC5, ARMCX2, ARMH3, ARNT, ARPC2, ARPC5L, ARPIN, ARPP19, ARRDC3, ARRDC4, ARV1, ASB1,
ASB3, ASB4, ASB6, ASB7, ASB8, ASCC3, ASF1B, ASGR1, ASH1L, ASH2L, ASIC1, ASPH, ASS1, ASTE1, ASTN2, ASXL2, ATAD2, ATAD2B, ATAT1, ATE1, ATF1, ATF2, ATF7, ATF7IP, ATG12,
ATG13, ATG2A, ATG4B, ATG5, ATG7, ATIC, ATL3, ATM, ATMIN, ATOSA, ATOSB, ATOX1, ATP10A, ATP11A, ATP13A1, ATP13A2, ATP1A1, ATP1A3, ATP1B1, ATP1B3, ATP2A2, ATP2B4, ATP5F1A, ATP5MC1, ATP5MC3,
ATP5MJ, ATP5PB, ATP5PD, ATP6AP1, ATP6V0B, ATP6V0E2, ATP6V1A, ATP6V1B2, ATP6V1C1, ATP6V1E1, ATP6V1H, ATP8B2, ATP9A, ATR, ATRAID, ATRN, ATXN1, ATXN1L, ATXN2L, AUP1, AURKAIP1, AURKB, AUTS2, AXIN1, B3GAT3,
B3GNT3, B4GALNT3, B4GALNT4, B4GALT2, B4GALT3, B4GALT5, B4GAT1, BABAM2, BACE2, BACH1, BACH2, BAG1, BAG3, BAG4, BAG6, BAHCC1, BAHD1, BAIAP2, BAIAP3, BAMBI, BARD1, BAZ2A, BAZ2B, BBC3, BBS7,
BBX, BCAM, BCAP31, BCAR1, BCAS3, BCAT2, BCKDK, BCL11B, BCL2L12, BCL2L13, BCL2L2, BCL7B, BCL9L, BCORL1, BCR, BDNF, BDP1, BECN1, BFAR, BHLHE22, BHLHE41, BICD1, BICD2, BICRAL, BIRC2,
BIRC5, BIRC6, BIVM-ERCC5, BLMH, BLTP3A, BLVRB, BLZF1, BMI1, BMP2K, BMP6, BMP7, BMS1, BNC2, BNIP2, BORCS6, BPNT1, BPNT2, BPTF, BRAF, BRAP, BRCA1, BRD1, BRD10, BRD2, BRD4,
BRD7, BRD8, BRF2, BRMS1, BRPF1, BRPF3, BRSK1, BRWD1, BSDC1, BSG, BSN, BTBD6, BTBD7, BTBD9, BTN2A1, BTN3A1, BUB3, BUD23, BYSL, C11orf68, C18orf32, C1orf115, C1orf21, C1orf226, C22orf39,
C2CD2, C2CD3, C2orf68, C3, C5orf22, C5orf24, C6orf120, C6orf47, C6orf62, CA8, CAAP1, CABIN1, CACNA1B, CACNA1G, CACNA2D2, CACNA2D3, CACNB1, CACNB2, CACUL1, CAD, CALB2, CALCOCO2, CALCRL, CALM1, CALM2,
CALM3, CALR, CALU, CAMK2D, CAMK2G, CAMKK1, CAMKK2, CAMKMT, CAMSAP1, CAMSAP2, CAMSAP3, CAMTA2, CANT1, CANX, CAP1, CAPN15, CAPN2, CAPNS1, CAPRIN1, CAPZB, CARHSP1, CARM1, CARNMT1, CASKIN2, CASP1,
CASP2, CASP3, CAST, CASZ1, CAV1, CAVIN1, CBFA2T3, CBL, CBLN2, CBR1, CBX2, CBX3, CBX5, CC2D1B, CCAR2, CCDC117, CCDC12, CCDC126, CCDC127, CCDC134, CCDC142, CCDC167, CCDC47, CCDC57, CCDC85B,
CCDC85C, CCDC86, CCN2, CCN3, CCNE1, CCNE2, CCNF, CCNJ, CCNT1, CCNT2, CCT4, CCT7, CCT8, CD151, CD164, CD274, CD276, CD2BP2, CD320, CD4, CD46, CD47, CD48, CD63, CD81,
CD83, CD9, CD99, CD99L2, CDAN1, CDC123, CDC14B, CDC20, CDC23, CDC25B, CDC34, CDC42, CDC42BPB, CDC42BPG, CDC42EP1, CDC42EP2, CDC42SE1, CDC42SE2, CDC45, CDC50A, CDC5L, CDC6, CDC7, CDCA2, CDCA8,
CDCP1, CDH1, CDIPT, CDK10, CDK16, CDK18, CDK2, CDK2AP1, CDK5R1, CDK5RAP1, CDK9, CDKL5, CDKN1A, CDKN2AIP, CDR2L, CDS1, CDT1, CDYL, CEBPB, CEBPZ, CELF1, CELF2, CELSR2, CELSR3, CEMIP2,
CENPB, CENPF, CENPI, CENPO, CENPT, CEP131, CEP152, CEP250, CEP295, CEP350, CEP85, CERCAM, CERS2, CERT1, CES2, CETN3, CFAP45, CFAP68, CFLAR, CGGBP1, CGN, CGREF1, CHCHD3, CHD2, CHD3,
CHD5, CHD6, CHD7, CHD8, CHD9, CHDH, CHEK1, CHEK2, CHERP, CHMP1A, CHMP2B, CHMP3, CHMP7, CHP1, CHPF, CHRNB1, CHST12, CHST15, CHST3, CHST7, CHSY1, CHTF18, CHTOP, CIAPIN1, CIART,
CIDEB, CIPC, CIT, CITED2, CIZ1, CKAP5, CKB, CLASP1, CLASRP, CLCC1, CLCN7, CLEC16A, CLINT1, CLIP1, CLIP2, CLMN, CLN3, CLP1, CLPTM1, CLPX, CLSTN1, CLSTN3, CLTB, CLTCL1, CLU,
CLUH, CMC4, CMIP, CMPK2, CMTM4, CNBP, CNIH1, CNKSR3, CNNM3, CNNM4, CNOT1, CNOT12, CNOT6, CNOT6L, CNOT8, CNPPD1, CNPY3, CNST, CNTNAP1, COG5, COL18A1, COL1A1, COL1A2, COL25A1, COL3A1,
COL4A5, COL6A1, COL6A2, COLGALT1, COMMD2, COMT, COPA, COPB1, COPE, COPG1, COPG2, COPS4, COPS6, COPS7A, COQ5, CORO1C, CORO2A, CORO7, CORO7-PAM16, COTL1, COX15, COX17, COX18, COX19, COX6A1,
CPEB4, CPM, CPNE1, CPNE3, CPNE7, CPOX, CPS1, CPSF4, CPSF7, CPT1A, CPT1B, CPT2, CPTP, CRAMP1, CREBBP, CREBL2, CREBRF, CREG1, CRLF3, CRNKL1, CRTAP, CRTC3, CRY2, CRYZL1, CSF1,
CSNK1A1, CSNK1E, CSNK1G3, CSNK2A1, CSRNP1, CSTF1, CSTF2T, CSTPP1, CTBP1, CTCF, CTDNEP1, CTDP1, CTDSP2, CTDSPL, CTDSPL2, CTNNA1, CTNNB1, CTNNBL1, CTNND1, CTSC, CTSD, CTSF, CTSL, CTTNBP2, CUEDC1,
CUEDC2, CUL1, CUL2, CUL4A, CUL4B, CUL5, CUL7, CUTA, CUX1, CX3CL1, CXCL1, CXCL10, CXCL5, CYB561D1, CYB5D1, CYB5R4, CYFIP1, CYFIP2, CYP1A1, CYP24A1, CYP51A1, CYP7B1, CYRIB, CYTH3, DAB2IP,
DAG1, DAGLA, DAP, DAP3, DAPK3, DAXX, DAZAP2, DBN1, DBNDD2, DCAF1, DCAF12, DCAF15, DCAF6, DCAF8, DCAKD, DCBLD2, DCHS1, DCLK2, DCTD, DCTN1, DCTN2, DCTN4, DCTN5, DCUN1D1, DCUN1D2,
DCUN1D5, DDA1, DDAH2, DDB1, DDHD2, DDI2, DDIT4, DDOST, DDR1, DDX18, DDX23, DDX24, DDX3X, DDX41, DDX42, DDX5, DDX52, DDX54, DDX56, DECR1, DEDD, DEF8, DENND11, DENND1A, DENND1B,
DENND2B, DENND2D, DENND3, DENND4B, DENND4C, DENND5A, DENND6A, DEPDC1B, DERL1, DESI2, DEXI, DFFA, DFFB, DGCR2, DGCR6, DGKA, DGKZ, DHCR24, DHCR7, DHDDS, DHRS13, DHRS7B, DHTKD1, DHX15, DHX16,
DHX30, DHX34, DHX37, DHX8, DHX9, DIAPH1, DICER1, DIDO1, DIP2A, DIP2B, DISP1, DKK1, DLAT, DLC1, DLG3, DLG5, DMAC2, DMPK, DMTN, DMWD, DNA2, DNAAF5, DNAJA3, DNAJB1, DNAJB11,
DNAJB6, DNAJC13, DNAJC18, DNAJC24, DNAJC6, DNAJC8, DNASE1, DNASE1L1, DNM1L, DNM2, DNMBP, DNMT1, DNMT3B, DNPEP, DNTTIP2, DOCK1, DOCK3, DOCK5, DOCK6, DOK4, DOLK, DOT1L, DPH2, DPH3, DPH7,
DPP3, DPP8, DPP9, DPY19L4, DPYSL2, DPYSL3, DPYSL5, DRAM2, DRD4, DROSHA, DSP, DST, DTL, DTX3L, DUS1L, DUS4L, DUSP12, DUSP14, DUSP2, DUSP22, DUSP4, DUSP5, DUSP6, DUSP8, DVL1,
DVL2, DVL3, DYNC1H1, DYNC2I2, DYNLL2, DYRK1A, DYRK1B, DYRK2, E2F1, E2F2, E2F4, E2F7, EBF1, ECD, ECE1, ECEL1, ECH1, EDARADD, EDC3, EDC4, EDF1, EDIL3, EDRF1, EEA1, EED,
EEF1A1, EEF1A2, EEF1AKMT4, EEF2, EEIG1, EFCAB14, EFHD2, EFNA1, EFR3A, EFR3B, EFTUD2, EGFL7, EGLN1, EHBP1, EHBP1L1, EHD1, EHD2, EHD3, EHMT2, EI24, EIF1, EIF1AD, EIF1AY, EIF2AK1, EIF2AK4,
EIF2B1, EIF2S2, EIF2S3, EIF3B, EIF3C, EIF3CL, EIF3F, EIF3G, EIF3H, EIF3I, EIF3K, EIF4A2, EIF4ENIF1, EIF4G1, EIF4G2, EIF4G3, EIF5A, EIF5A2, EIF5AL1, EIF5B, EIF6, ELAC2, ELAVL1, ELF1, ELF2,
ELF3, ELF4, ELFN2, ELK1, ELK3, ELL, ELMO1, ELOA, ELOVL6, ELP1, ELP2, ELP3, ELP6, EMC1, EMC10, EMD, EMG1, EML3, EML6, EMP2, EMSY, EN2, ENAH, ENDOV, ENO1,
ENPP4, ENPP5, ENSG00000249209, ENSG00000250644, ENSG00000251357, ENSG00000260272, ENSG00000270299, ENSG00000282988, ENSG00000284292, ENSG00000285304, ENSG00000286235, ENTPD2, ENY2, EP300, EP400, EPAS1, EPB41L1, EPC1, EPHA1, EPHA7, EPHB3, EPHB4, EPHX1, EPM2AIP1, EPN1,
EPPK1, EPRS1, EPS8L2, ERAP1, ERBB2, ERBB3, ERBIN, ERC1, ERF, ERGIC1, ERH, ERLEC1, ERLIN1, ERMP1, ERN1, ERP29, ERRFI1, ESCO2, ESPL1, ESRP1, ESRP2, ESRRA, ESS2, ESYT2, ETNK1,
ETV3, EVI5, EVPL, EXD2, EXD3, EXOC3, EXOC4, EXOC5, EXOC8, EXOSC10, EXOSC4, EXOSC6, EXT1, EXT2, EXTL3, EYA3, EZH1, EZR, F11R, F2RL1, FA2H, FADD, FADS1, FADS2, FADS3,
FAF2, FAM107A, FAM110A, FAM110C, FAM117B, FAM120B, FAM135A, FAM168A, FAM168B, FAM171A2, FAM174A, FAM177A1, FAM193B, FAM199X, FAM20B, FAM20C, FAM222B, FAM234A, FAM3A, FAM53B, FAM89A, FAM89B, FAM8A1, FANCA, FANCD2,
FANCE, FARP1, FARP2, FARSA, FARSB, FASTKD2, FASTKD4, FAT1, FAU, FBF1, FBH1, FBN1, FBN2, FBRS, FBRSL1, FBXL14, FBXL15, FBXL17, FBXL18, FBXL19, FBXL20, FBXL4, FBXO10, FBXO11, FBXO28,
FBXO30, FBXO31, FBXO34, FBXO40, FBXO41, FBXO45, FBXO5, FBXO8, FBXW2, FBXW9, FCHO1, FCHSD1, FDFT1, FDXR, FECH, FEM1A, FEN1, FER, FES, FGD4, FGF9, FGFR1, FGFRL1, FH, FHIP1A,
FHIP1B, FHIP2A, FHIP2B, FHOD1, FICD, FITM1, FIZ1, FKBP10, FKBP1A, FKBP1B, FKBP4, FKBP5, FKBPL, FLCN, FLNB, FLNC, FLT4, FLVCR1, FLYWCH1, FMNL1, FMNL2, FN1, FNBP1, FNBP1L, FNBP4,
FNDC10, FNDC3A, FNDC3B, FNIP1, FNIP2, FOS, FOXA1, FOXC1, FOXJ2, FOXJ3, FOXP2, FOXP4, FOXRED1, FOXRED2, FRAS1, FRMD8, FRYL, FRZB, FSAF1, FSCN1, FSD1, FST, FSTL1, FTSJ3, FUCA1,
FUCA2, FXR2, FXYD5, FYCO1, FZD1, FZD2, FZD5, FZD8, G3BP1, G3BP2, G6PD, GAA, GABARAP, GABPA, GABPB1, GABPB2, GADD45A, GAL3ST3, GALNT1, GALNT11, GALNT13, GALNT2, GANAB, GAPDH, GAR1,
GAREM1, GART, GAS2L1, GAS6, GATA2, GATA6, GATAD1, GATAD2B, GATC, GBA1, GBA2, GBF1, GCC2, GCN1, GCNT4, GDAP2, GDE1, GDI1, GDI2, GDPGP1, GEMIN4, GEMIN5, GET3, GFAP, GFM2,
GFRA1, GFUS, GGA1, GGA2, GGA3, GGCX, GGPS1, GHITM, GHR, GID8, GIGYF1, GIT1, GJA1, GJC1, GK5, GLCE, GLE1, GLG1, GLI2, GLIS2, GLIS3, GLOD4, GLTP, GLYCTK, GLYR1,
GMEB1, GMEB2, GMPPB, GMPR, GNA11, GNA12, GNA13, GNAI2, GNAL, GNAQ, GNAS, GNB1, GNB2, GNB4, GNE, GNL3, GNL3L, GNPDA1, GOLGA1, GOLGA3, GOLGA4, GOLGA5, GOLGA7, GOLGB1, GOLIM4,
GOLT1B, GON4L, GOPC, GORASP2, GOSR1, GOT1, GPAA1, GPANK1, GPAT4, GPATCH2L, GPATCH8, GPBP1L1, GPC1, GPCPD1, GPD1, GPD2, GPI, GPM6B, GPN1, GPN2, GPR107, GPR108, GPR153, GPR157, GPR176,
GPR180, GPR27, GPR63, GPR83, GPRC5A, GPRC5C, GPRIN3, GPS1, GRAMD1A, GRB10, GRB2, GREB1L, GRIA3, GRIN2B, GRIN2C, GRIN2D, GRINA, GRK2, GRK3, GRK4, GRN, GRSF1, GRWD1, GSDMD, GSE1,
GSR, GTF2A1, GTF2E1, GTF2H1, GTF3C1, GTF3C2, GTF3C4, GTF3C6, GTPBP1, GTPBP10, GTPBP3, GTPBP4, GTSE1, GUCD1, GXYLT1, H1-3, H1-4, H1-5, H2AC11, H2AC12, H2AC14, H2AC15, H2AC17, H2AC20, H2AC4,
H2AC8, H2AX, H2AZ2, H2BC10, H2BC12L, H2BC21, H2BC3, H2BC4, H2BC5, H2BC8, H3-3B, H3C10, H3C11, H3C15, H4C8, H6PD, HACL2, HADH, HADHA, HAPSTR1, HARS2, HASPIN, HAUS2, HAUS3, HAUS4,
HAUS5, HBP1, HCFC1, HCFC2, HDAC11, HDAC3, HDAC5, HDAC7, HDHD5, HDLBP, HEATR3, HEATR6, HECTD1, HECTD4, HEG1, HELB, HELLS, HELZ, HELZ2, HERC1, HERC2, HERC4, HERPUD1, HES4, HEXA,
HEXB, HGF, HGH1, HGS, HHIPL1, HIC1, HIC2, HID1, HIF1AN, HIP1, HIP1R, HIPK1, HIPK3, HIRA, HIVEP1, HIVEP2, HJURP, HK1, HK2, HLA-B, HLA-C, HLA-E, HLA-G, HM13, HMCES,
HMG20A, HMGB3, HMGCS1, HMGXB3, HMGXB4, HMMR, HMOX2, HNRNPA0, HNRNPA1, HNRNPA2B1, HNRNPDL, HNRNPL, HNRNPLL, HNRNPR, HNRNPUL1, HNRNPUL2, HOXC10, HOXC8, HP1BP3, HPN, HPS5, HR, HRAS, HRK, HROB,
HS6ST3, HSD17B11, HSD17B12, HSDL1, HSF5, HSP90AB1, HSP90B1, HSPA1A, HSPA2, HSPA4, HSPA4L, HSPB1, HSPB6, HSPE1, HSPE1-MOB4, HSPG2, HSPH1, HTR6, HUWE1, HYCC2, HYOU1, IAH1, IBTK, ICAM1, ICE1,
ID1, ID3, IDE, IDH1, IDH3B, IER2, IER3IP1, IER5L, IFFO2, IFI30, IFNAR1, IFNAR2, IFRD2, IFT140, IFT57, IFT74, IGF1, IGF1R, IGF2, IGFBP2, IGFBP4, IGFBP6, IGFBP7, IGHMBP2, IGSF1,
IGSF3, IKBKB, IKZF5, IL15, IL17RD, IL1RAPL1, IL27RA, IL2RB, IL4R, IL6R, ILDR2, ILF3, ILRUN, IMMT, IMPDH1, INAFM1, INCENP, INF2, ING1, ING2, ING3, ING5, INHBB, INO80, INO80D,
INPP4A, INPP5B, INPP5F, INPP5J, INPPL1, INSR, INTS1, INTS15, INTS2, INTS7, IP6K2, IPO5, IQCB1, IQGAP1, IQGAP3, IQSEC1, IQSEC2, IRAK1, IRF2, IRF2BP1, IRF2BP2, IRF2BPL, IRF3, IRF4, IRF5,
IRF9, IRS1, IRS2, IRS4, ISCU, IST1, ISY1, ISY1-RAB43, ISYNA1, ITGA7, ITGAV, ITGB5, ITM2B, ITM2C, ITPKB, ITPKC, ITPR1, ITPR3, ITPRID2, IVNS1ABP, JADE1, JADE2, JAG2, JAGN1, JAKMIP2,
JKAMP, JMY, JOSD1, JOSD2, JPH1, JPT1, JPT2, JUND, JUP, KANK1, KANK2, KANSL1, KANSL2, KANSL3, KARS1, KAT5, KAT6A, KAT6B, KAT7, KATNAL1, KATNBL1, KATNIP, KBTBD2, KBTBD4, KBTBD6,
KCNA1, KCNC1, KCNG1, KCNG3, KCNH2, KCNH6, KCNJ2, KCNK3, KCNK5, KCNK6, KCNN3, KCTD10, KCTD12, KCTD13, KCTD15, KCTD20, KDM2B, KDM3A, KDM5B, KDM5C, KDM6B, KDM7A, KEAP1, KGD4, KHDC4,
KHNYN, KHSRP, KIAA0319, KIAA0319L, KIAA0825, KIAA0930, KIAA1549, KIAA1671, KIDINS220, KIF11, KIF13A, KIF14, KIF18A, KIF18B, KIF1A, KIF1B, KIF1C, KIF20A, KIF21B, KIF26A, KIF2A, KIF3C, KIF5A, KIFAP3, KIFBP,
KIRREL1, KITLG, KLF11, KLF2, KLF5, KLF7, KLHDC3, KLHDC8B, KLHL11, KLHL18, KLHL2, KLHL29, KLHL36, KLHL42, KLHL5, KLHL9, KMT2B, KMT2D, KMT5B, KMT5C, KNL1, KNSTRN, KPNA1, KPNA4, KPNA5,
KPNA6, KRAS, KRI1, KRT18, KRT7, KRT80, KTN1, KXD1, KY, KYAT1, L1CAM, L3MBTL2, LAMA5, LAMB2, LAMB3, LAMC1, LAMC2, LAMC3, LAMP2, LAMTOR1, LAMTOR2, LAMTOR3, LAMTOR4, LAMTOR5, LANCL1,
LAP3, LAPTM4B, LARGE2, LARP1, LARP1B, LARP4, LARP4B, LARS2, LAS1L, LASP1, LATS1, LATS2, LBR, LCMT1, LCOR, LCP1, LDAH, LDB1, LDHA, LDLR, LENG8, LETMD1, LFNG, LGALS3BP, LGALSL,
LGMN, LHFPL6, LIG1, LIG4, LIMD2, LIMK1, LIMS1, LIN9, LIPE, LLGL1, LLGL2, LMAN1, LMAN2L, LMBR1, LMBR1L, LMF2, LMNA, LMNB2, LMTK1, LMTK2, LNPEP, LOC112694756, LOC114841035, LOC128125816, LOC128125822,
LONP1, LONP2, LONRF1, LOXL2, LPAR1, LPAR3, LPCAT1, LPCAT4, LPGAT1, LPIN1, LPL, LRATD2, LRCH3, LRCH4, LRFN3, LRFN4, LRIF1, LRIG2, LRP1, LRP10, LRP5, LRP8, LRPPRC, LRRC3, LRRC41,
LRRC47, LRRC57, LRRC58, LRRC7, LRRC8A, LRRC8B, LRRFIP1, LRRFIP2, LRRK1, LRRN1, LSM14A, LSR, LTAP1, LTBP2, LTBP3, LTBP4, LTBR, LUC7L3, LURAP1L, LY6E, LY75, LYAR, LYN, LYST, LZTR1,
LZTS2, M6PR, MAB21L1, MACROH2A1, MAD2L1BP, MADD, MAEA, MAF, MAFG, MAFK, MAGED1, MAGEF1, MALSU1, MAML1, MAN1A2, MAN2A2, MAN2B2, MANBAL, MANF, MAP1B, MAP2K1, MAP2K2, MAP2K7, MAP3K1, MAP3K11,
MAP3K14, MAP3K21, MAP3K4, MAP3K5, MAP3K7, MAP3K9, MAP4K2, MAP4K3, MAP4K4, MAP7, MAP7D1, MAPK13, MAPK14, MAPK3, MAPK6, MAPK7, MAPK8, MAPK8IP3, MAPK9, MAPKAP1, MAPKAPK2, MAPKAPK5, MAPRE1, MAPRE2, MAPT,
MARCHF5, MARCHF7, MARCKS, MARF1, MARK2, MARS1, MARS2, MARVELD1, MAST1, MAST3, MAT2A, MAT2B, MAU2, MAVS, MAZ, MBD2, MBD5, MBD6, MBNL2, MBNL3, MBOAT7, MBTPS2, MCCC1, MCF2L, MCM2,
MCM3, MCM3AP, MCM4, MCM5, MCM7, MCM8, MCMBP, MCOLN1, MCRIP1, MCRS1, MCTP1, MCTP2, MCUR1, MDC1, MDGA2, MDH1, MDH2, MDK, MDM4, MDN1, MEA1, MEAF6, MED11, MED12, MED13,
MED13L, MED14, MED16, MED24, MED25, MED26, MED28, MED31, MEF2A, MEF2D, MEGF10, MEGF6, MEGF8, MEGF9, MELK, MELTF, MEOX2, MEPCE, MESD, MET, METAP1, METRN, METTL16, METTL2A, METTL4,
METTL6, METTL8, MEX3A, MFAP3L, MFF, MFHAS1, MFN2, MGA, MGAT1, MGAT2, MGAT4B, MGLL, MGRN1, MIA2, MIA3, MICAL3, MICB, MICOS13, MID1, MIDEAS, MIEF1, MIEF2, MIF4GD, MINDY1, MINPP1,
MIS18A, MIS18BP1, MKI67, MKLN1, MKNK1, MKNK2, MKRN1, MLC1, MLEC, MLLT10, MLLT6, MLXIP, MMACHC, MMP14, MMP15, MMP3, MMS22L, MNT, MOB3B, MOCS3, MOGS, MON1A, MORC2, MORF4L2, MOSPD1,
MOSPD3, MOXD1, MPC2, MPDU1, MPHOSPH8, MPHOSPH9, MPI, MPL, MPP2, MPRIP, MPST, MPV17, MPZL1, MRFAP1, MRGBP, MRI1, MROH1, MROH6, MRPL13, MRPL17, MRPL2, MRPL27, MRPL36, MRPL38, MRPL4,
MRPL40, MRPL43, MRPL44, MRPL50, MRPS10, MRPS11, MRPS16, MRPS18B, MRPS23, MRPS30, MRPS34, MRPS35, MRPS7, MRRF, MRTFA, MRTFB, MSANTD7, MSH2, MSI2, MSL1, MSL2, MST1R, MSX1, MTA1, MTBP,
MTCH1, MTCL1, MTCL2, MTDH, MTERF3, MTF1, MTF2, MTFR1, MTFR1L, MTG2, MTHFR, MTMR11, MTMR14, MTMR3, MTMR4, MTOR, MTR, MTRR, MTSS1, MTSS2, MTX1, MTX3, MUC1, MUC3A, MX1,
MXD4, MYB, MYBBP1A, MYBL2, MYCBP2, MYCL, MYD88, MYG1, MYH14, MYH9, MYL12A, MYL12B, MYLIP, MYNN, MYO10, MYO18A, MYO19, MYO1B, MYO1C, MYO1D, MYO1E, MYO9B, MYORG, MYPOP, MYRF,
MYT1L, MZT1, N4BP2, N4BP2L2, NAA16, NAA25, NAA38, NAA50, NAA60, NAA80, NAB1, NAB2, NABP1, NACC2, NADK, NAGLU, NAGS, NAIF1, NALF2, NANP, NAPA, NAPRT, NARS1, NASP, NAT10,
NAV1, NBEAL2, NBR1, NCAN, NCAPD3, NCAPH, NCBP2AS2, NCBP3, NCDN, NCK1, NCKAP1, NCKAP5L, NCKIPSD, NCLN, NCOA2, NCOA3, NCOA5, NCOR1, NCOR2, NDC1, NDRG1, NDST1, NDST2, NDUFA9, NDUFAF3,
NDUFAF4, NDUFB10, NDUFB5, NDUFB7, NDUFB9, NDUFC1, NDUFC2, NDUFS1, NDUFS6, NDUFS8, NECAP1, NECTIN1, NECTIN2, NECTIN3, NEK9, NELFA, NELFCD, NEMP1, NEMP2, NEO1, NETO2, NEURL1B, NEURL4, NF1, NFAT5,
NFATC2, NFE2L2, NFIA, NFIB, NFIC, NFIX, NFKB1, NFKB2, NFKBIL1, NFRKB, NFS1, NFX1, NFYA, NFYC, NGDN, NGEF, NGRN, NHEJ1, NHERF1, NHERF2, NHLRC3, NHS, NHSL3, NIBAN2, NICOL1,
NINJ1, NIPA2, NIPBL, NIPSNAP1, NIT1, NKAP, NKRF, NKX3-1, NLE1, NLGN2, NLN, NLRX1, NMT1, NNT, NOA1, NOC2L, NOC4L, NOCT, NOL11, NOL6, NOL8, NOL9, NOM1, NOMO2, NOMO3,
NONO, NOP14, NOP2, NOP56, NOP58, NOP9, NOPCHAP1, NOS3, NOSIP, NOTCH1, NOTCH2, NOTCH4, NPAT, NPC1, NPHP3, NPM1, NPRL3, NPTX1, NPTX2, NR1D1, NR1D2, NR2C2, NR2F2, NR3C1, NR3C2,
NR4A1, NRAS, NRDE2, NRIP1, NRXN2, NSD1, NSD2, NSD3, NSF, NSUN3, NSUN4, NSUN5, NT5DC2, NTN1, NTSR1, NUCB1, NUDCD2, NUDCD3, NUDT19, NUDT3, NUDT5, NUMA1, NUMB, NUP153, NUP160,
NUP188, NUP205, NUP210, NUP214, NUP37, NUP43, NUP58, NUP62, NUP88, NUPR1, NUS1, NUSAP1, NUTF2, NXN, NXPH4, NXT1, NYAP1, OAF, OAS3, OBI1, OBSCN, OCLN, OCRL, ODAD3, ODF2,
OGA, OGDH, OGFOD1, OGFOD3, OLR1, ONECUT2, OPA1, OPA3, OPALIN, ORC5, ORC6, ORMDL1, ORMDL2, ORMDL3, OS9, OSBP, OSBPL10, OSBPL1A, OSBPL3, OSBPL5, OSTF1, OTUB1, OTUD3, OTUD5, OTUD6B,
OTUD7B, OTULIN, OTX1, OVOL1, OXA1L, OXSR1, P2RY1, P2RY11, P3H2, P3H3, P3H4, P4HA2, P4HB, P4HTM, PABIR1, PABIR2, PABPN1, PACC1, PACS1, PACSIN3, PAFAH1B1, PAFAH1B3, PAFAH2, PAG1, PAGR1,
PAICS, PAIP2B, PAK2, PAK4, PALLD, PALM2AKAP2, PAM, PAN2, PANK1, PANK2, PANX2, PAPLN, PAPOLA, PAPOLG, PAPSS1, PAQR3, PAQR6, PAQR9, PARK7, PARM1, PARP12, PARP9, PASK, PATJ, PAX2,
PAX9, PAXBP1, PAXIP1, PBK, PBRM1, PBXIP1, PCBD1, PCBP1, PCBP2, PCBP4, PCCB, PCDH1, PCDH17, PCDH7, PCDH9, PCDHA10, PCDHA11, PCDHA12, PCDHA5, PCDHA9, PCF11, PCGF5, PCMT1, PCMTD1, PCNP,
PCNT, PCNX1, PCNX2, PCNX3, PDAP1, PDCD11, PDCD1LG2, PDCD2, PDCD4, PDCD6IP, PDE12, PDE4A, PDE4B, PDHB, PDHX, PDIA6, PDIK1L, PDLIM2, PDPR, PDS5A, PDS5B, PDZRN3, PEA15, PEAK1, PEBP1,
PEDS1, PEG10, PELP1, PER1, PER2, PES1, PEX12, PEX13, PEX16, PEX19, PEX6, PFAS, PFKFB3, PFKL, PFKM, PFKP, PFN2, PGAM5, PGBD1, PGM2L1, PGM3, PGRMC1, PGRMC2, PGS1, PHACTR4,
PHAX, PHB1, PHB2, PHC3, PHF1, PHF12, PHF13, PHF14, PHF2, PHF20, PHF23, PHF24, PHF3, PHF5A, PHGDH, PHIP, PHKA1, PHKG2, PHLDA2, PHLDA3, PHLDB1, PHLDB2, PHLPP1, PHRF1, PHTF2,
PI4KB, PIAS1, PIAS2, PICALM, PICK1, PIGQ, PIGS, PIGT, PIGV, PIH1D1, PIK3C2B, PIK3CA, PIK3CB, PIK3R1, PIK3R5, PIKFYVE, PIM1, PIM2, PIM3, PINK1, PIP4P1, PIP4P2, PIP5K1A, PIP5K1B, PIP5K1C,
PITPNM2, PITRM1, PITX2, PJA1, PKDCC, PKM, PKN1, PKN2, PKN3, PKP1, PKP3, PLA2G15, PLA2G6, PLAA, PLAG1, PLAGL1, PLAGL2, PLAU, PLAUR, PLCE1, PLD3, PLEC, PLEKHA1, PLEKHA3, PLEKHA5,
PLEKHA7, PLEKHA8, PLEKHF2, PLEKHG5, PLEKHH1, PLEKHJ1, PLEKHM1, PLEKHM2, PLEKHO1, PLEKHO2, PLIN3, PLOD1, PLOD2, PLOD3, PLPBP, PLPP2, PLPP5, PLPP6, PLPPR2, PLS3, PLTP, PLXNA1, PLXNA2, PLXNB2, PLXND1,
PMEPA1, PMP22, PMPCA, PMPCB, PNN, PNPLA2, PNPO, PODXL, PODXL2, POFUT1, POGK, POGLUT1, POGLUT3, POGZ, POLD1, POLDIP2, POLDIP3, POLE, POLE3, POLG, POLH, POLQ, POLR1A, POLR1B, POLR1C,
POLR1F, POLR2B, POLR2D, POLR2E, POLR3A, POLR3D, POLR3F, POLR3K, POLRMT, POM121, POM121C, POMGNT2, POMP, POMT2, POP7, POPDC1, POU2F1, POU6F1, PPAN-P2RY11, PPARA, PPAT, PPFIA1, PPFIA3, PPFIBP1, PPFIBP2,
PPIB, PPIG, PPIH, PPIL2, PPIL4, PPIP5K2, PPL, PPM1A, PPM1D, PPM1E, PPP1CC, PPP1R12C, PPP1R13L, PPP1R14C, PPP1R15A, PPP1R15B, PPP1R16B, PPP1R18, PPP1R1B, PPP1R2, PPP1R37, PPP1R9B, PPP2CA, PPP2CB, PPP2R1A,
PPP2R1B, PPP2R2A, PPP2R5B, PPP2R5C, PPP2R5D, PPP2R5E, PPP3CA, PPP3CB, PPP3CC, PPP4R1, PPP4R2, PPP4R3B, PPP6R1, PPP6R3, PPTC7, PPWD1, PRADC1, PRAG1, PRC1, PRDM2, PRDM4, PRDX3, PRDX4, PRDX5, PREB,
PRELID1, PRELID3B, PREP, PREPL, PREX1, PRICKLE2, PRKAA1, PRKAB2, PRKAG1, PRKAR1A, PRKCA, PRKCD, PRKCE, PRKCSH, PRKDC, PRKRA, PRMT1, PRMT2IP, PRMT3, PRNP, PROSER1, PRP4K, PRPF31, PRPF38B, PRPF39,
PRPF40A, PRPF6, PRPSAP1, PRR14L, PRR15L, PRR3, PRRC1, PRRC2A, PRSS22, PRSS23, PRSS3, PRTG, PSAP, PSD3, PSEN1, PSEN2, PSKH1, PSMA2, PSMA7, PSMB1, PSMB10, PSMB6, PSMB8, PSMC4, PSMD10,
PSMD11, PSMD12, PSMD3, PSMD4, PSMD5, PSMD6, PSMD9, PSME3, PSME3IP1, PSME4, PSMF1, PSRC1, PTAR1, PTBP1, PTBP3, PTCD2, PTCD3, PTCH1, PTCH2, PTDSS1, PTGDS, PTGFRN, PTGIS, PTHLH, PTK2,
PTK2B, PTK6, PTK7, PTOV1, PTP4A2, PTPA, PTPN12, PTPN14, PTPN18, PTPN3, PTPN4, PTPRA, PTPRC, PTPRD, PTPRE, PTPRF, PTPRK, PTPRU, PTTG1IP, PTX3, PUF60, PUM1, PUM2, PURB, PUS3,
PVR, PWWP2A, PXDC1, PXDN, PXK, PXMP4, PYCR1, PYCR2, PYGB, PYGL, PYGO1, PYGO2, QARS1, QKI, QRICH1, QSER1, QSOX1, R3HDM4, RAB10, RAB11B, RAB12, RAB14, RAB1A, RAB21, RAB22A,
RAB28, RAB2A, RAB35, RAB36, RAB3A, RAB3B, RAB3GAP1, RAB3GAP2, RAB40C, RAB4A, RAB4B, RAB5A, RAB5C, RAB6A, RAB6D, RAB7A, RAB8A, RAB8B, RABGAP1, RABGGTA, RABL6, RAC3, RACGAP1, RACK1, RAD21,
RAD23A, RAD50, RAD51AP1, RAD54L2, RADIL, RAF1, RAI1, RALBP1, RALGAPB, RALGDS, RALGPS2, RAMAC, RAN, RANBP10, RANBP3, RANBP6, RANBP9, RANGAP1, RAP1A, RAP1B, RAP1GAP, RAP1GAP2, RAP2C, RAPGEF1, RAPGEF2,
RAPH1, RARA, RARG, RARRES1, RASA2, RASEF, RASGEF1B, RASGRF1, RASSF5, RAVER1, RAVER2, RB1CC1, RBAK, RBCK1, RBL1, RBM10, RBM14, RBM15B, RBM22, RBM23, RBM25, RBM26, RBM27, RBM28, RBM33,
RBM47, RBM5, RBM6, RBPMS2, RBSN, RBX1, RC3H1, RC3H2, RCAN3, RCBTB2, RCC1, RCN2, RCOR3, RDH10, RDH11, RDH13, REC8, REEP3, REEP4, REEP5, REL, RELCH, RELN, RELT, REPIN1,
RERE, REST, RETREG2, RETREG3, RETSAT, REV3L, RFC4, RFC5, RFFL, RFT1, RFX1, RFX7, RFXANK, RGL2, RGMB, RGP1, RGS2, RGS3, RGS5, RGS6, RHBDD3, RHBDF2, RHOA, RHOB, RHOBTB2,
RHOD, RHOG, RHOT2, RHPN2, RIC1, RIC8A, RICTOR, RIDA, RIF1, RIMKLA, RIMS3, RING1, RINT1, RIOK3, RIPK2, RIPK4, RIT1, RMC1, RMDN1, RMDN2, RMDN3, RMND1, RNASEL, RNF10, RNF11,
RNF114, RNF122, RNF123, RNF125, RNF126, RNF13, RNF139, RNF144B, RNF157, RNF166, RNF169, RNF19A, RNF19B, RNF217, RNF220, RNF229, RNF24, RNF26, RNF31, RNF34, RNF4, RNF40, RNF41, RNF44, RNF8,
RNH1, RNMT, RNPEP, RNPEPL1, ROBO1, ROCK1, ROCK2, ROGDI, RORA, RPA1, RPA2, RPAP1, RPL13, RPL14, RPL19, RPL23, RPL32, RPL35, RPL36, RPL4, RPL7L1, RPLP0, RPLP1, RPN1, RPN2,
RPP14, RPP30, RPRD1A, RPS16, RPS24, RPS3, RPS5, RPS6KA4, RPS6KA5, RPS6KB1, RPS6KC1, RPTOR, RPUSD3, RRAGC, RRAGD, RREB1, RRM1, RRM2, RRN3, RRP12, RRP1B, RRP9, RSAD1, RSBN1, RSBN1L,
RSKR, RSL1D1, RSPRY1, RSU1, RTEL1, RTF1, RTL10, RTL6, RTL8C, RTN4RL2, RTP5, RTRAF, RTTN, RUBCN, RUFY3, RUNDC1, RUSC1, RUSC2, RUSF1, RUVBL2, RXRA, RXRB, RYBP, RYR1, RYR3,
S100A16, S100A2, S100A4, S100A5, S1PR3, SAC3D1, SACK1F, SACK1G, SACK1H, SACM1L, SACS, SAE1, SAFB, SALL2, SALL3, SAMD1, SAMD10, SAMD4B, SAMD8, SAMSN1, SAMTOR, SAR1B, SARDH, SARS2, SAT1,
SAV1, SBDS, SBNO1, SBNO2, SCAF1, SCAF8, SCAI, SCAMP1, SCAMP2, SCAMP4, SCAMP5, SCAP, SCD, SCMH1, SCN4A, SCNM1, SCOC, SCRIB, SCYL1, SCYL3, SDAD1, SDCBP, SDCCAG8, SDF4, SDHA,
SDHC, SDR39U1, SDSL, SEC11A, SEC14L1, SEC14L5, SEC16A, SEC22B, SEC22C, SEC23A, SEC23B, SEC23IP, SEC24A, SEC24C, SEC24D, SEC61A1, SECISBP2L, SEH1L, SEL1L, SELENBP1, SELENON, SELENOW, SEMA3B, SEMA3C, SEMA4A,
SEMA4B, SEMA4D, SEMA4G, SEMA6A, SEMA6B, SEMA6C, SEMA6D, SEMA7A, SENP2, SENP3, SENP5, SEPTIN3, SERF2, SERINC1, SERINC2, SERINC3, SERPINA1, SERPINE2, SERPINH1, SESN1, SESN2, SESN3, SESTD1, SETD1A, SETD1B,
SETD2, SETD5, SETDB2, SEZ6L2, SF1, SF3A1, SF3A2, SF3A3, SF3B1, SF3B2, SF3B3, SF3B4, SFN, SFT2D1, SFT2D3, SFXN3, SGCB, SGK3, SGMS1, SGPP1, SGSM2, SGSM3, SH2B1, SH2D2A, SH2D4A,
SH3BP2, SH3BP4, SH3BP5L, SH3RF1, SH3RF3, SHANK3, SHC1, SHCBP1, SHISA5, SHMT2, SHROOM3, SIAH1, SIAH2, SIK1, SIK3, SIM2, SIN3A, SIPA1L1, SIPA1L2, SIPA1L3, SIRPA, SIRT3, SIRT4, SIX4, SKI
